PMC1236698__F2
Homo sapiens, Harmonizome dataset PFOCR Pathway Figure Associations 2024

Molecular mechanisms of autophagy (Pathway Figure Optical Character Recognition, )

Study: PMC1236698
Link: https://pfocr.wikipathways.org/figures/PMC1236698__F2.html
Set type: pathway
Association: protein-pathway associations extracted from figures in published literature
Measurement: association by literature curation

Genes (8):
ATG10 ATG12 ATG13 ATG14 ATG3 ATG5 ATG7 PI3
